Set: mat
Species: Homo sapiens
Database: Harmonizome dataset GeneRIF Biological Term Annotations
Set type: biological term
Association: gene-biological term associations from literature-supported statements describing functions of genes
Measurement: association by literature curation

Genes (8):
- CASP8 (caspase 8)
- EHMT2 (euchromatic histone lysine methyltransferase 2)
- FASN (fatty acid synthase)
- GCG (glucagon)
- IGF1 (insulin like growth factor 1)
- MAT1A (methionine adenosyltransferase 1A)
- MAT2A (methionine adenosyltransferase 2A)
- MAT2B (methionine adenosyltransferase 2 non-catalytic beta subunit)
